Phenotype: abnormal ceramide level
Species: Mus musculus
Database: Mouse Genome Informatics, Mammalian Phenotype annotations of single-gene genotypes
Description: any anomaly in the concentration of the subclass of sphingoid base derivatives with an amide-linked fatty acid, where the fatty acids are typically saturated or monounsaturated with chain lengths from 14 to 26 carbon atoms
Identifier: MP:0012232
Parent terms: is a abnormal sphingolipid level
Child terms with annotated genes: abnormal ganglioside level (2); increased ceramide level (9); decreased ceramide level (4)

Genes whose perturbation gives this phenotype (22):
- Abhd5 (abhydrolase domain containing 5): Abhd5<tm1Murm>/Abhd5<tm1Murm> PMID:28248300
- Acer1 (alkaline ceramidase 1): Acer1<tm1a(EUCOMM)Wtsi>/Acer1<tm1a(EUCOMM)Wtsi> PMID:27126290
- Acer3 (alkaline ceramidase 3): Acer3<tm1Cmao>/Acer3<tm1Cmao> PMID:26474409
- Asah1 (N-acylsphingosine amidohydrolase 1): Asah1<tm1.1Jhkh>/Asah1<tm1.1Jhkh> PMID:23770692; Asah1<tm1Medin>/Asah1<tm1Medin> PMID:23681708
- Cerk (ceramide kinase): Cerk<tm1Fbor>/Cerk<tm1Fbor> PMID:18555012
- Cers4 (ceramide synthase 4): Cers4<tm1.1Kwi>/Cers4<tm1.1Kwi> PMID:24738593
- Cers6 (ceramide synthase 6): Cers6<tm1.1Arte>/Cers6<tm1.1Arte> PMID:25295788
- Degs1 (delta 4-desaturase, sphingolipid 1): Degs1<Gt(OST368559)Lex>/Degs1<Gt(OST368559)Lex> PMID:17339025; Degs1<Gt(OST368559)Lex>/Degs1<+> PMID:17339025
- Elovl1 (ELOVL fatty acid elongase 1): Elovl1<tm1.1Akih>/Elovl1<tm1.1Akih> PMID:23689133
- Gk5 (glycerol kinase 5): Gk5<m1Btlr>/Gk5<m1Btlr> PMID:28607088
- Hprt1 (hypoxanthine phosphoribosyltransferase 1): Hprt1<tm1.1(CAG-Smpd1)Jhkh>/Hprt1<+> PMID:23770692
- Mfsd2b (MFSD2 lysolipid transporter B, sphingolipid): Mfsd2b<tm1a(KOMP)Wtsi>/Mfsd2b<tm1a(KOMP)Wtsi> PMID:29045386
- Npc1 (NPC intracellular cholesterol transporter 1): Npc1<m1N>/Npc1<m1N> PMID:26019327
- Plin5 (perilipin 5): Plin5<tm1e(KOMP)Wtsi>/Plin5<tm1e(KOMP)Wtsi> PMID:25161888
- Pnpla1 (patatin-like phospholipase domain containing 1): Pnpla1<tm1.1Fpwr>/Pnpla1<tm1.1Fpwr> PMID:27751867; Pnpla1<tm1Murm>/Pnpla1<tm1Murm> PMID:28248300; Pnpla1<tm1a(KOMP)Wtsi>/Pnpla1<tm1a(KOMP)Wtsi> PMID:28369476
- Samd8 (sterile alpha motif domain containing 8): Samd8<tm1.1Kwi>/Samd8<tm1.1Kwi> PMID:25667419; Samd8<tm2.2Kwi>/Samd8<tm2.2Kwi> PMID:25667419
- Sgms1 (sphingomyelin synthase 1): Sgms1<tm1Jia>/Sgms1<tm1Jia> PMID:22580896; Sgms1<Gt(E201D11)Wrst>/Sgms1<Gt(E201D11)Wrst> PMID:27788151
- Sgms2 (sphingomyelin synthase 2): Sgms2<tm1Jia>/Sgms2<tm1Jia> PMID:25605874
- Sgpp1 (sphingosine-1-phosphate phosphatase 1): Sgpp1<tm1(KOMP)Vlcg>/Sgpp1<tm1(KOMP)Vlcg> PMID:23637227
- Sgpp2 (sphingosine-1-phosphate phosphatase 2): Sgpp2<tm1Rlp>/Sgpp2<tm1Rlp> PMID:27059959
- Smpd1 (sphingomyelin phosphodiesterase 1, acid lysosomal): Smpd1<tm1Esc>/Smpd1<tm1Esc> PMID:23770692
- Zfp750 (zinc finger protein 750): Zfp750<tm1b(EUCOMM)Wtsi>/Zfp750<tm1b(EUCOMM)Wtsi> PMID:37115925

Further genes annotated to more specific terms (11):
- Bbs2 (Bardet-Biedl syndrome 2)
- Ces2a (carboxylesterase 2A)
- Creld2 (cysteine-rich with EGF-like domains 2)
- Cyp4f39 (cytochrome P450, family 4, subfamily f, polypeptide 39)
- Degs2 (delta 4-desaturase, sphingolipid 2)
- Mirc13
- Nipal4 (NIPA-like domain containing 4)
- Ormdl3 (ORM1-like 3 (S. cerevisiae))
- Pklr (pyruvate kinase liver and red blood cell)
- Slc25a48 (solute carrier family 25, member 48)
- Slc9a6 (solute carrier family 9 (sodium/hydrogen exchanger), member 6)
